Gene set: Protein export
Species: Caenorhabditis elegans
Database: WormEnrichr library KEGG 2019
Set type: genes taking part in a curated pathway

Genes (22):
dnj-29 F21D5.7 F25G6.8 F37F2.2 F38A1.8 hsp-3 hsp-4 immp-1 immp-2 oxa-1 R186.3 sec-11 sec-61.A sec-61.B sec-61.G sec-62 spcs-1 spcs-2 spcs-3 srpa-68 srpa-72 ZK512.4
